Mafk (Maf bZIP transcription factor K)
Mus musculus, ChIP-Atlas target genes

Method: ChIP-seq peaks within 1 kb of the transcription start site, averaged over public experiments; at most 1,000 genes are listed

Genes ranked by mean peak score (999):
Nol11, Snrpc, Blmh, Mtpap, Arl14, Bcl2l11, Pf4, Kctd11, Pla2g6, Plekhh3, Aldh9a1, Fmn1, Wdr62, Zfp963, Fdps, Zfp267, Smarcc1, Adnp2, Bbln, Eif3d, Sesn3, Ufl1, Tmem37, Rad23a, Rtn3,
Oxr1, Rasal1, Txnrd1, Psmc5, Ftsj3, Gstm4, Slc3a2, Mrc1, Tex19.1, Prdx1, Ankrd55, Twf2, Slc16a6, Arsg, Igf1, Ftl1, Sec61b, Alg2, Btbd19, Mynn, Rtel1, Prmt5, Plec, Zbtb6, Dbf4,
Clk1, Nt5dc2, Plekhg2, Polg, Fgd4, Aff1, Dynll1, Loxl3, Dok1, Gclm, Adrm1, Ilf2, Armc5, Zfp696, Vmn1r39, Knl1, Alkbh5, Fmc1, Ptcd3, Zfp566, Cfap418, Rab11a, Sspn, Cnot2, Txn1,
Gsta4, Napa, Tmem175, Gak, Srxn1, Lrp8, Fbxo31, Mettl26, Pcyox1l, Ndufs7, Agbl5, Arrb2, Brd2, Ppp1r10, Wdr41, Slc7a9, Znhit3, Pnpla8, Palm, Eloc, Rreb1, Tia1, Vps29, Rad9b, Psmb3,
Slc25a40, Ppp6r3, Oasl1, Ctnna3, Gm14325, Elf1, Mgat4c, Cdk19, Smarcc2, Zbtb5, Wbp4, 2300009A05Rik, Lta4h, Ly96, Cep120, Ksr1, Sacm1l, Gstp1, Tubb5, Psmd3, Cd276, Pgrmc2, Samd11, B4gat1, Or13p3,
Slc38a7, Ei24, Nqo1, Cltc, Agfg1, Pld2, Spg11, Smug1, Abcf3, Polr1a, Smim3, Katnal1, Tex2, Cox16, Palb2, Dctn5, Acss2, Eva1b, H2-T22, Gm6034, Ang2, Rab40c, Polr3e, Magi2, Smo,
H4c8, H3c13, H2bc18, Haspin, Numbl, Otulinl, Phf5a, Aco2, Scrt1, Gja1, Tnpo1, Acp6, Ptges3, Rasgrp3, Zfat, Keap1, Dok3, Ifi204, Tnp2, Gon4l, Fcgr1, Tbcel, Nupr1, Cpxm1, Tex14,
Lsp1, Tmx2, Med19, Layn, Nfat5, Cox20, Ubc, Parp16, Gm33989, Tceal3, Zfp407, Pigs, Slc25a51, H3c6, Flot1, Exoc4, Tmbim4, Exoc2, Dph1, Npas4, Cad, Zfp143, Pikfyve, Idh1, Or5af2,
Rubcn, Spta1, Pepd, Pmf1, Ypel5, Ptov1, Zwint, Epdr1, Ccdc107, Psmd1, Irf2bp1, Psmc2, Selenop, Lrrc31, Lrrk1, Aip, Xpot, Ddx5, Cep95, Srsf2, Mfsd11, Cox19, Nr1d1, Ppig, Tomm20,
Zfp790, Srgn, Snrpb2, Rbsn, Rnase4, Ang, Vps28, Kcnc3, Tbc1d16, Ccdc40, Rps29, Zfpl1, Cdca5, Gsr, Nek9, Snx10, Pir, Szrd1, Pxmp4, Fbxo30, Ap1m1, Pus10, Rhbdd3, Ewsr1, Fos,
Sfi1, Arsj, Ankle1, Ercc2, Unkl, Xrcc5, Ap1g1, Cdc42ep3, P2ry12, Kdm8, Metrnl, Cbl, Tmem209, Ssmem1, Ino80, Akirin2, Cyp2b23, BC107364, Mmadhc, Vps13d, Snx18, Tmt1a, Dynlt2a2, Dynlt2a3, Cdh10,
Mad1l1, Eapp, Dtymk, Ubb, Kcnab2, Mafg, Ndufa5, Asb15, Ghitm, Lasp1, Pomt1, Gne, Ctdsp1, Atg2b, L1td1, Ptcd1, Cpsf4, Ambra1, Arhgef4, Tcte3, Nf2, Ifi211, Or6c8b, Rcan1, Mapk8ip2,
Heatr5a, Gfm1, Shfl, Hacd4, Snx3, Wdfy3, Zcwpw1, Mepce, Scpep1, Agrp, Nphp4, Bin1, Pdcd5, Mrpl24, Ermard, Ube4a, Timm10, Gins3, Rpl22, Mmp9, Vdac1, Bcar1, Ank2, Lamc1, Rheb,
Rbm28, Atf6, Acsm1, Vangl1, Mki67, Sgk3, Leng8, Impact, Rnf168, Lsm5, Kcnrg, Anxa7, Ptk2, Gadd45g, Vamp4, Cxcl10, Mrpl1, Gpat4, Ccdc126, Cdc42se1, Zfp52, Lin52, Aldh6a1, Lrrc52, Dnaja1,
Lamtor4, Tmem87b, Psma1, Kmt2d, Tex19.2, Ermardl1, Nop2, Blcap, Snx32, Susd2, Tedc2, Mllt11, Asmt, Casp1, Fan1, Scml4, Yars1, S100pbp, Me1, Ptpro, Dazap2, Srp19, Secisbp2, Gtpbp1, Tmem167b,
Ryr1, Tax1bp1, Brd3os, Sesn1, H6pd, Trim35, Ky, Tex26, Shisal1, Rb1cc1, Sema4d, Spp1, Mrps15, Ldb3, Lrrfip2, Rbm48, Pex1, Fbxo7, Med16, Chlsn, Faf1, Cdh5, Pax9, Klhl34, Ago3,
Midn, Yju2b, Eml4, Fetub, Dus1l, Gtf2a1, Eif5a, Sqstm1, Abcb6, Slc43a2, Zswim4, Taf3, Slc7a7, Evi5, Pbk, Eif2b3, Tmem147, Timm13, Sod1, Atp6v0a1, Or6c8, Rock2, Steep1, Eef2k, Tead1,
Clpx, Fam168a, Rsrc1, Cbr3, Cdk14, Rptor, Lamp2, Lgr4, Ermardl2, U2surp, Rpl32, Lrrfip1, Sft2d1, Bdh2, Zfp1, Vps13a, Trim54, Park7, Zbtb7b, Rbbp7, Ptpn3, Taok3, Arhgef3, Mlst8, Top1mt,
Syt2, Ndfip2, Preb, Retreg1, Sltm, Kmt5a, Snrpa1, Stk40, Erdr1x, Ddx3x, Cyrib, Tmed1, Slc39a13, Tacc2, Poc1b, Tmem126a, Mdn1, Atrnl1, Mtln, Slc38a9, Tnrc6a, Tcea1, Birc6, Parl, Vps72,
Apoa2, Sufu, Tmem256, Nlgn2, Ncf2, Cdca2, Dvl3, Cetn4, Bbs12, Ube2v1, Nyx, Mettl25, Ccdc59, Srrm1, Stard10, Tnfaip8, Zfand6, Idh2, Ensa, Acadl, Ak1, Cc2d1b, Cstf1, Aurka, Etv5,
Slc39a4, Lyplal1, Polr2c, Taldo1, Zc3h11a, Zbed6, Ulk2, H4f16, Grb10, Hacd3, S100a4, Psmb6, Skic3, Arsk, Mrpl30, Mitd1, Aox1, Srpk2, Dctn6, Tmc1, Cwc22, 2310002L09Rik, Cts7, Plscr3, Emc7,
Cd164, Nrep, Rangap1, Med23, Ccdc80, Zfp169, Slc26a11, Sgsh, Tbk1, Pcnx3, Map3k11, Nuf2, Snd1, Pet117, Kat14, Dner, Arhgef19, Ccl24, Cxcl5, Pafah2, Nkrf, Zfp516, Gcnt2, Vmn1r33, Med6,
Sh3glb1, Tm2d3, Rhbdf2, Aspscr1, Fyco1, Lacc1, Ccdc122, Mrps23, Tmem101, Ccser2, Tnrc18, Ppp6r2, Yipf2, Timm29, Mtmr4, Ptprn, Mrpl12, Gm14326, Nhsl3, Akap10, Pex16, Dstn, Prcc, Pfkl, Slc20a1,
Atpaf1, Dcp1a, Zdhhc5, Nup210l, Upp1, Poli, Snx2, 4833420G17Rik, Dnajc12, Sack1h, Echs1, Dst, Bend6, Fn3krp, Ywhag, Ddhd2, Tubb4b, Xndc1, Rnf121, Or8c9, Wbp1l, Mxd3, Mdc1, Rtn4rl2, Gtf3c6,
Cd36, Ccdc174, Sec24d, Tnfrsf10b, Triml2, 4921524J17Rik, Cct8, Hdlbp, Gm13285, Mrnip, Smg8, Xrcc4, Tmem167, Oser1, Stam2, Rmnd1, Dcph1, Eif4e, Utp25, Nudt13, Zfp871, Tmem86b, Rpl27, Ssr3, Cwc25,
Gpr25, Myo1a, Opa3, Zswim7, Ttc19, Setbp1, Blvra, H2bc14, Traf3ip3, Txnl4b, Psap, Dhx38, Tifa, Tspan9, Maml2, Gm13290, Gm13289, Dnajc2, Atp5mc2, Fam219a, Dnai1, Oxsm, Rdm1, Cd209b, Mxra8,
Clp1, Slc17a5, Garnl3, Bms1, Rit1, Gas2l3, Surf6, Atp13a4, Grcc10, Ugt1a5, Psat1, Edem3, Spata31e2, Sirt6, Ankrd24, Dhrs7, Dgat2l6, Zfp825, Dffb, Cep104, Smg5, Atf1, Tube1, Fam229b, Ncapd2,
Mrpl51, Aanat, Kbtbd7, Ing4, Phf12, Txnl1, Pcp4, Mocos, Abi1, Zfp513, Mtrnr2l7, Banp, Sec22b, Slc17a8, Hjurp, A730008H23Rik, Cited2, Lpin3, Aars1, Zfp418, Plaa, Slc9a1, Mmachc, Ccdc163, Fbl,
Rex1bd, Phf21b, Taco1, Raf1, Dis3l, Cd1d1, Rasal2, Atp5po, Ap2m1, 4930407I10Rik, Fbxo40, H4c12, Ift57, Kras, Kif5b, Dop1b, Shmt2, Ttc41, Bcl10, Vipas39, Ahsa1, Kifc1, Dnai4, Mier1, Cenpu,
Hdgf, Rpl9, Lias, Washc3, Ppp4r1, Itfg2, Gtf2h2, Gpat3, Psmd7, Blnk, Osbpl8, Pex14, Tpt1, Flvcr1, Aldoa, Ddx56, Gm32856, Tti2, Ell3, Chpf2, Iqsec2, Alyref2, Nrdc, Spata45, Pstpip1,
Rhobtb1, A930033H14Rik, S100a10, Aftph, Ncbp2, Ncbp2as2, Nolc1, Acyp2, Vps25, Gpn3, Fam216a, Zfp759, Zfp362, Megf8, Lpo, Zfand4, Cnpy3, Ciao3, Frg1, Hmgxb4, Atf2, Srrm2, Gm13288, Tank, Hagh,
Fahd1, Gapdh, Ogfod3, Klhdc10, Hexd, Pdia6, Actn3, Dnah8, Msr1, Chordc1, Sord, Dennd4b, Chchd5, Wrap53, Trp53, G3bp1, Shroom2, Fbxo5, Rad21l, Mcts1, Nop14, Grk4, Dnmbp, Mob3a, BC005537,
Ptdss1, Mterf3, Clec10a, Zbtb40, Cyp7b1, Coro7, Sh3bgrl2, Rad54l, Mbd3, Ccp110, Slc7a11, Kdm4d, Cwc15, Scrn3, Cirsr, Uspl1, Shc1, Ube2j2, Capn8, Ccdc9b, Commd9, Oaf, Nme1, H3c11, Txndc17,
Baz2a, 4933427D14Rik, Opa1, Tatdn3, Nsl1, Sde2, Gps2, C87436, Arhgdib, Itgam, Fam149b, Ecd, Ankrd13d, Psma3, Rom1, Ppcdc, Dpp8, BC003965, Gaa, Rmi2, Gm13287, Wdr70, Vcf2, Map4k1, Eif3k,
Slc11a1, Renbp, Mrps18c, Helq, Uhrf2, Mrpl39, Dhx8, 9430015G10Rik, Gba1, Znrf3, Dynlt4, Map2k7, Ahcyl2, Clic5, Sympk, Slc18a1, Foxa3, Zfp560, Wdr45b, Trim12c, Tfe3, Erlin2, Dennd6a, Narf, H2ac20,
Dock2, Chst12, Phb1, Odad4, Eci2, Endod1, Clcc1, C1qb, Atp1b1, Tsc2, Nthl1, Zfp94, Pcdh12, Fis1, Mrpl21, Ighmbp2, Poldip3, Cdsn, Mrps31, Pik3cd, Dnpep, Dffa, Grhl3, Dhx33, Tbcd,
Stx16, Stat3, Resf1, Steap1, Ptprf, Scn2a, Tbc1d14, Pnkd, Aamp, Zfp738, Lrrc59, Fam107b, Trp53rkb, Parp2, Gna11, Cox18, Kif21a, Cmas, Copb2, Olfm2, Clcn4, Ccdc57, Zfp781b, Gm3055, Drg2,
Brip1, Vrk1, Tomm22, Gadd45a, Zfp324, Tcf4, Bola1, Ppp1r11, Slc35b1, Klhl20, Smdt1, Scrib, Thbs2, Pprc1, Zfp146, Zfand5, C1galt1, Piwil4, Nbas, Zfp69, Zfyve19, Txlnb, Klhdc4, Glt28d2, Dnajc17,
Stx18, Nup50, Spg21, Txnip, Eif3f, Tfpt, Prpf31, Aaas, Sgtb, Ube2f, Zfp869, Eno3, Dpm3, N4bp2l2, Mrpl44, Serinc3, Ubxn4, Dnajc28, Clpb, C2cd5, Ndufaf1, Farsa, Trub2, Taf7, Txlng,
Patj, Acp7, Mrpl34, Zfp959, Gm13276, Tjp2, Vps51, Gpx2, Cpsf1, Ppfibp2, C1qbp, Ssbp1, Mlkl, D5Ertd579e, Polr1b, Rpp30, Amz2, Zfp113, Tmem242, Trip4, Ap4e1, Slc16a10, Gnpda1, Commd5
